# ribonuclease P complex

Organism: Macaca mulatta
Source: Gene Ontology annotations
Aspect: cellular component
Evidence codes: IEA electronic annotation

A ribonucleoprotein complex that catalyzes cleavage of the leader sequence of precursor tRNAs (pre-tRNAs), generating the mature 5' end of tRNAs.

Genes annotated directly: part of, IEA (4):
POP4, POP5, RPP14, RPP40

Further genes annotated to more specific terms (8):
- RPP38 (ribonuclease P/MRP subunit p38)
- TRMT10C (tRNA methyltransferase 10C, mitochondrial RNase P subunit)
- PRORP (protein only RNase P catalytic subunit)
- POP7 (POP7 homolog, ribonuclease P/MRP subunit)
- RPP21 (ribonuclease P subunit p21)
- POP1 (POP1 homolog, ribonuclease P/MRP subunit)
- HSD17B10 (hydroxysteroid 17-beta dehydrogenase 10)
- RPP30 (ribonuclease P/MRP subunit p30)

Identifier: GO:0030677
Synonyms: RNase P complex
Parent terms: is a endoribonuclease complex; is a ribonucleoprotein complex
Child terms with annotated genes: mitochondrial ribonuclease P complex (3); multimeric ribonuclease P complex (7)
